Organism: Homo sapiens
Source: Enrichr library BioPlex 2017
Set type: proteins that physically interact with the named protein or belong to its complex
Resource: http://bioplex.hms.harvard.edu/

Genes (11):
SEC62, CCPG1, FNDC3A, UBXN7, GRAMD1A, NPLOC4, TMX2, ALG9, GHDC, TMUB1, EMC8

Set: KCNK16
